hypochondrogenesis
Homo sapiens, Harmonizome dataset DISEASES Text-mining Gene-Disease Association Evidence Scores

An osteochondrodysplasia that has_material_basis_in a mutation in the COL2A1 gene which affects bone growth and results_in a small body, hydrops fetalis, and abnormal ossification located_in vertebral column or located_in pelvis. The disease has_symptom enlarged abdomen. (Human Disease Ontology, DOID_0080044)

Set type: disease
Association: gene-disease associations from automated text-mining of biomedical literature
Measurement: association by text-mining

Genes (11):
COL2A1, FMOD, ASPN, SEMA3A, TGFB3, SMAD7, COMP, TGFBR2, ACAN, COL1A2, SMAD2
